Organism: Caenorhabditis elegans
Source: Alliance of Genome Resources curated wild-type expression

Genes expressed here (1):
- pop-1 (Protein pop-1): (Nematoda Life Stage, immunohistochemistry) PMID:11171341

Structure: V6R.a nucleus
nucleus of pedigree V6R.a
Identifier: WBbt:0003161
Parent terms: is a continuant; is a nucleus; is a Nucleus; part of V6R.a; part of hyp7 syncytium male; part of hyp7 syncytium hermaphrodite
